Disease: Intellectual disability-seizures-abnormal gait-facial dysmorphism syndrome
Species: Homo sapiens
Database: Orphanet rare diseases and associated genes
Description: A rare genetic multiple congenital anomalies/dysmorphic syndrome characterized by global developmental delay, intellectual disability, seizures, abnormal gait, and craniofacial dysmorphism (including coarse features, depressed nasal bridge, anteverted nares, broad nasal tip, prominent maxilla and upper lip, wide mouth, abnormal gingiva, and widely spaced teeth). Additional reported manifestations are ocular anomalies, cardiac defects, gastrointestinal problems, and autistic features. Brain imaging may show thin corpus callosum, white matter abnormalities, or dilated ventricles.
Identifier: ORPHA:513456
Parent terms: is a Multiple congenital anomalies/dysmorphic syndrome-intellectual disability; is a Genetic multiple congenital anomalies/dysmorphic syndrome-intellectual disability

Associated genes (1):
- WDR26 (WD repeat domain 26): disease-causing germline mutation(s) (loss of function), PMID:28686853
